Ehlers-Danlos syndrome periodontal type 2
Homo sapiens, Alliance of Genome Resources disease annotations

An Ehlers-Danlos syndrome that has material basis in heterozygous mutation in the C1S gene on chromosome 12p13.

Identifier: DOID:0080987
Synonyms: EDSPD2
Parent terms: is a autosomal dominant disease; is a Ehlers-Danlos syndrome; is a periodontitis
Evidence codes: IAGP association of genotype and phenotype

Associated genes (1):
- C1S (complement C1s): implicated, IAGP
